Disease: Trichothiodystrophy Syndromes
Species: Homo sapiens
Database: DisGeNET, all sources
UMLS: C1955934
Class: Disease or Syndrome

Score 0.3 or more (6):
- ERCC2 (ERCC excision repair 2, TFIIH core complex helicase subunit)
- ERCC3 (ERCC excision repair 3, TFIIH core complex helicase subunit)
- MPLKIP (M-phase specific PLK1 interacting protein)
- GTF2H5 (general transcription factor IIH subunit 5)
- GTF2E2 (general transcription factor IIE subunit 2)
- RNF113A (ring finger protein 113A)

Score 0.1 to 0.3 (4):
- GTF2H1 (general transcription factor IIH subunit 1)
- GTF2H2 (general transcription factor IIH subunit 2)
- GTF2H3 (general transcription factor IIH subunit 3)
- GTF2H4 (general transcription factor IIH subunit 4)

Score below 0.1, mostly text-mined (23):
TP53, NR1H2, XPC, HNF1B, DDR1, CAT, CCNH, CDK7, CHEK1, COL6A1, ERCC6, HBB, ICAM1, LBR, MMP1, SREBF1, HSP90B2P, XPA, IFI44, PPARGC1A, SIRT1, WDR77, H3P33
